# pyruvate oxidation (GO:0009444)

Organism: Homo sapiens
Source: miEAA, GO Annotations indirect mature

microRNAs (29):
hsa-miR-4776-3p hsa-miR-6819-3p hsa-miR-671-5p hsa-miR-3154 hsa-miR-369-5p hsa-miR-6728-3p hsa-miR-5196-5p hsa-miR-9500 hsa-miR-5701 hsa-miR-19a-5p hsa-miR-124-3p hsa-miR-196b-3p hsa-miR-4659a-5p hsa-miR-7515 hsa-miR-654-3p hsa-miR-19b-2-5p hsa-miR-6079 hsa-miR-20a-3p hsa-miR-26b-5p hsa-miR-19b-1-5p hsa-miR-6877-3p hsa-miR-5590-5p hsa-miR-6828-5p hsa-miR-10b-5p hsa-miR-4747-5p
hsa-miR-638 hsa-miR-4777-3p hsa-miR-2052 hsa-miR-4659b-5p
